# atrial heart septal defect 3

Organism: Xenopus tropicalis
Source: Alliance of Genome Resources disease annotations
Evidence codes: IEA electronic annotation

An atrial heart septal defect type 3 that has material basis in heterozygous mutation in the myosin heavy chain-6 gene (MYH6) on chromosome 14q12.

Associated genes (1):
- LOC100485637 (myosin-7): implicated via orthology, IEA based on MYH6 (Hsa)

Identifier: DOID:0110108
Synonyms: ASD3; atrial septal defect 3
Parent terms: is a atrial heart septal defect; is a genetic disease
